Organism: Homo sapiens
Source: Harmonizome dataset GO Biological Process Annotations 2023
Set type: biological process
Association: gene-biological process associations from curated gene annotations
Measurement: association by literature curation

Genes (67):
- AHSG (alpha 2-HS glycoprotein)
- AKT1 (AKT serine/threonine kinase 1)
- ANXA8 (annexin A8)
- ANXA8L1 (annexin A8 like 1)
- BIN1 (bridging integrator 1)
- CR1 (complement C3b/C4b receptor 1 (Knops blood group))
- CRB2 (crumbs cell polarity complex component 2)
- CSN2 (casein beta)
- CST1 (cystatin SN)
- CST2 (cystatin SA)
- CST3 (cystatin C)
- CST4 (cystatin S)
- CST5 (cystatin D)
- FETUB (fetuin B)
- GAPDH (glyceraldehyde-3-phosphate dehydrogenase)
- IFI16 (interferon gamma inducible protein 16)
- KNG1 (kininogen 1)
- LTF (lactotransferrin)
- MT3 (metallothionein 3)
- NRG1 (neuregulin 1)
- PCID2 (PCI domain containing 2)
- RECK (reversion inducing cysteine rich protein with kazal motifs)
- SERPINA1 (serpin family A member 1)
- SERPINA10 (serpin family A member 10)
- SERPINA11 (serpin family A member 11)
- SERPINA12 (serpin family A member 12)
- SERPINA13P (serpin family A member 13, pseudogene)
- SERPINA2 (serpin family A member 2 (gene/pseudogene))
- SERPINA3 (serpin family A member 3)
- SERPINA4 (serpin family A member 4)
- SERPINA5 (serpin family A member 5)
- SERPINA6 (serpin family A member 6)
- SERPINA7 (serpin family A member 7)
- SERPINA9 (serpin family A member 9)
- SERPINB1 (serpin family B member 1)
- SERPINB10 (serpin family B member 10)
- SERPINB12 (serpin family B member 12)
- SERPINB13 (serpin family B member 13)
- SERPINB2 (serpin family B member 2)
- SERPINB3 (serpin family B member 3)
- SERPINB4 (serpin family B member 4)
- SERPINB5 (serpin family B member 5)
- SERPINB6 (serpin family B member 6)
- SERPINB7 (serpin family B member 7)
- SERPINB8 (serpin family B member 8)
- SERPINB8P1 (serpin family B member 8 pseudogene 1)
- SERPINB9 (serpin family B member 9)
- SERPIND1 (serpin family D member 1)
- SERPINE1 (serpin family E member 1)
- SERPINE2 (serpin family E member 2)
- SERPINE3 (serpin family E member 3)
- SERPINF1 (serpin family F member 1)
- SERPINF2 (serpin family F member 2)
- SERPING1 (serpin family G member 1)
- SERPINH1 (serpin family H member 1)
- SERPINI1 (serpin family I member 1)
- SERPINI2 (serpin family I member 2)
- SORL1 (sortilin related receptor 1)
- SPINK2 (serine peptidase inhibitor Kazal type 2)
- SPOCK1 (SPARC (osteonectin), cwcv and kazal like domains proteoglycan 1)
- SPOCK2 (SPARC (osteonectin), cwcv and kazal like domains proteoglycan 2)
- SPOCK3 (SPARC (osteonectin), cwcv and kazal like domains proteoglycan 3)
- TIMP1 (TIMP metallopeptidase inhibitor 1)
- TIMP2 (TIMP metallopeptidase inhibitor 2)
- TIMP3 (TIMP metallopeptidase inhibitor 3)
- TIMP4 (TIMP metallopeptidase inhibitor 4)
- VTN (vitronectin)

Gene set: negative regulation of endopeptidase activity
Any process that decreases the frequency, rate or extent of endopeptidase activity, the endohydrolysis of peptide bonds within proteins. (Gene Ontology, GO_0010951)
Link: http://amigo.geneontology.org/amigo/term/GO_0010951
